Phenotype: Cystoid macular edema
Species: Homo sapiens
Database: Human Phenotype Ontology gene annotations
Description: Cystoid thickening of the retina that takes place due to accumulation of extracellular fluid in the macula as a nonspecific response to blood-retinal barrier breakdown. Histological studies show that radially orientated cystoid spaces consisting of ophthalmoscopically clear fluid are often clinically detectable in the macula area.
Identifier: HP:0011505
Parent terms: is a Macular edema

Genes with this phenotype in their diseases (103):
- ABCA4 (ATP binding cassette subfamily A member 4): Retinitis pigmentosa (ORPHA:791, frequent)
- AGBL5 (AGBL carboxypeptidase 5): Retinitis pigmentosa (ORPHA:791, frequent)
- AHI1 (Abelson helper integration site 1): Retinitis pigmentosa (ORPHA:791, frequent)
- AHR (aryl hydrocarbon receptor): Retinitis pigmentosa (ORPHA:791, frequent)
- ARHGEF18 (Rho/Rac guanine nucleotide exchange factor 18): Retinitis pigmentosa (ORPHA:791, frequent); retinitis pigmentosa 78 (OMIM:617433, 2/3)
- ARL2BP (ARF like GTPase 2 binding protein): Retinitis pigmentosa (ORPHA:791, frequent)
- ARL3 (ARF like GTPase 3): Retinitis pigmentosa (ORPHA:791, frequent); retinitis pigmentosa 83 (OMIM:618173, 1/3)
- ARL6 (ARF like GTPase 6): Retinitis pigmentosa (ORPHA:791, frequent)
- BBS1 (Bardet-Biedl syndrome 1): Retinitis pigmentosa (ORPHA:791, frequent)
- BBS2 (Bardet-Biedl syndrome 2): Retinitis pigmentosa (ORPHA:791, frequent)
- BEST1 (bestrophin 1): Retinitis pigmentosa (ORPHA:791, frequent)
- CA4 (carbonic anhydrase 4): Retinitis pigmentosa (ORPHA:791, frequent)
- CC2D2A (coiled-coil and C2 domain containing 2A): Retinitis pigmentosa (ORPHA:791, frequent)
- CDHR1 (cadherin related family member 1): Retinitis pigmentosa (ORPHA:791, frequent)
- CERKL (CERK like autophagy regulator): Retinitis pigmentosa (ORPHA:791, frequent)
- CFAP20 (cilia and flagella associated protein 20): Retinitis pigmentosa (ORPHA:791, frequent)
- CFAP418 (cilia and flagella associated protein 418): Retinitis pigmentosa (ORPHA:791, frequent)
- CLN3 (CLN3 lysosomal/endosomal transmembrane protein, battenin): retinitis pigmentosa 101 (OMIM:621548, 1/1)
- CLRN1 (clarin 1): Retinitis pigmentosa (ORPHA:791, frequent)
- CNGA1 (cyclic nucleotide gated channel subunit alpha 1): Retinitis pigmentosa (ORPHA:791, frequent)
- CNGB1 (cyclic nucleotide gated channel subunit beta 1): Retinitis pigmentosa (ORPHA:791, frequent)
- COQ8B (coenzyme Q8B): Retinitis pigmentosa (ORPHA:791, frequent)
- CRB1 (crumbs cell polarity complex component 1): Retinitis pigmentosa (ORPHA:791, frequent)
- CRX (cone-rod homeobox): Retinitis pigmentosa (ORPHA:791, frequent)
- CYP4V2 (cytochrome P450 family 4 subfamily V member 2): Bietti crystalline dystrophy (ORPHA:41751, occasional)
- DHDDS (dehydrodolichyl diphosphate synthase subunit): Retinitis pigmentosa (ORPHA:791, frequent); retinitis pigmentosa 59 (OMIM:613861, occasional)
- DHX38 (DEAH-box helicase 38): Retinitis pigmentosa (ORPHA:791, frequent)
- EYS (EGF-like photoreceptor maintenance factor): Retinitis pigmentosa (ORPHA:791, frequent)
- FAM161A (FAM161 centrosomal protein A): Retinitis pigmentosa (ORPHA:791, frequent)
- FDXR (ferredoxin reductase): multiple mitochondrial dysfunctions syndrome 9B (OMIM:620887, 3/5)
- FSCN2 (fascin actin-bundling protein 2, retinal): Retinitis pigmentosa (ORPHA:791, frequent)
- FSD1L (fibronectin type III and SPRY domain containing 1 like): Retinitis pigmentosa (ORPHA:791, frequent); Retinitis pigmentosa 109 (OMIM:621656, 2/2)
- GUCA1B (guanylate cyclase activator 1B): Retinitis pigmentosa (ORPHA:791, frequent)
- HGSNAT (heparan-alpha-glucosaminide N-acetyltransferase): Retinitis pigmentosa (ORPHA:791, frequent)
- HKDC1 (hexokinase domain containing 1): Retinitis pigmentosa (ORPHA:791, frequent)
- HLA-A (major histocompatibility complex, class I, A): Birdshot chorioretinopathy (ORPHA:179, very frequent)
- IDH3A (isocitrate dehydrogenase (NAD(+)) 3 catalytic subunit alpha): Retinitis pigmentosa (ORPHA:791, frequent); retinitis pigmentosa 90 (OMIM:619007, 1/7)
- IDH3B (isocitrate dehydrogenase (NAD(+)) 3 non-catalytic subunit beta): Retinitis pigmentosa (ORPHA:791, frequent)
- IFT140 (intraflagellar transport 140): Retinitis pigmentosa (ORPHA:791, frequent)
- IFT172 (intraflagellar transport 172): Retinitis pigmentosa (ORPHA:791, frequent)
- IFT43 (intraflagellar transport 43): Retinitis pigmentosa (ORPHA:791, frequent)
- IFT88 (intraflagellar transport 88): Retinitis pigmentosa (ORPHA:791, frequent)
- IMPDH1 (inosine monophosphate dehydrogenase 1): Retinitis pigmentosa (ORPHA:791, frequent)
- IMPG1 (interphotoreceptor matrix proteoglycan 1): Retinitis pigmentosa (ORPHA:791, frequent)
- IMPG2 (interphotoreceptor matrix proteoglycan 2): Retinitis pigmentosa (ORPHA:791, frequent)
- KIAA1549 (KIAA1549): Retinitis pigmentosa (ORPHA:791, frequent); retinitis pigmentosa 86 (OMIM:618613, 1/3)
- KIZ (kizuna centrosomal protein): Retinitis pigmentosa (ORPHA:791, frequent)
- KLHL7 (kelch like family member 7): Retinitis pigmentosa (ORPHA:791, frequent); retinitis pigmentosa 42 (OMIM:612943, 4/5)
- LRAT (lecithin retinol acyltransferase): Retinitis pigmentosa (ORPHA:791, frequent)
- MAK (male germ cell associated kinase): Retinitis pigmentosa (ORPHA:791, frequent)
- MERTK (MER proto-oncogene, tyrosine kinase): Retinitis pigmentosa (ORPHA:791, frequent)
- NEK2 (NIMA related kinase 2): Retinitis pigmentosa (ORPHA:791, frequent)
- NOD2 (nucleotide binding oligomerization domain containing 2): Blau syndrome (OMIM:186580)
- NR2E3 (nuclear receptor subfamily 2 group E member 3): Retinitis pigmentosa (ORPHA:791, frequent)
- NRL (neural retina leucine zipper): Retinitis pigmentosa (ORPHA:791, frequent)
- OFD1 (OFD1 centriole and centriolar satellite protein): Retinitis pigmentosa (ORPHA:791, frequent)
- PCARE (photoreceptor cilium actin regulator): Retinitis pigmentosa (ORPHA:791, frequent)
- PDE6A (phosphodiesterase 6A): Retinitis pigmentosa (ORPHA:791, frequent)
- PDE6B (phosphodiesterase 6B): Retinitis pigmentosa (ORPHA:791, frequent)
- PDE6G (phosphodiesterase 6G): Retinitis pigmentosa (ORPHA:791, frequent); retinitis pigmentosa 57 (OMIM:613582)
- POMGNT1 (protein O-linked mannose N-acetylglucosaminyltransferase 1 (beta 1,2-)): Retinitis pigmentosa (ORPHA:791, frequent); retinitis pigmentosa 76 (OMIM:617123, 1/4)
- PRCD (photoreceptor disc component): Retinitis pigmentosa (ORPHA:791, frequent)
- PROM1 (prominin 1): Retinitis pigmentosa (ORPHA:791, frequent)
- PRPF3 (pre-mRNA processing factor 3): Retinitis pigmentosa (ORPHA:791, frequent)
- PRPF31 (pre-mRNA processing factor 31): Retinitis pigmentosa (ORPHA:791, frequent)
- PRPF4 (pre-mRNA splicing tri-snRNP complex factor PRPF4): Retinitis pigmentosa (ORPHA:791, frequent)
- PRPF6 (pre-mRNA processing factor 6): Retinitis pigmentosa (ORPHA:791, frequent)
- PRPF8 (pre-mRNA processing factor 8): retinitis pigmentosa 13 (OMIM:600059, 4/7); Retinitis pigmentosa (ORPHA:791, frequent)
- PRPH2 (peripherin 2): Retinitis pigmentosa (ORPHA:791, frequent); Retinitis punctata albescens (ORPHA:52427, occasional)
- RBP3 (retinol binding protein 3): Retinitis pigmentosa (ORPHA:791, frequent)
- RDH12 (retinol dehydrogenase 12): Retinitis pigmentosa (ORPHA:791, frequent)
- RDH5 (retinol dehydrogenase 5): Retinitis punctata albescens (ORPHA:52427, occasional)
- REEP6 (receptor accessory protein 6): Retinitis pigmentosa (ORPHA:791, frequent); retinitis pigmentosa 77 (OMIM:617304, 1/5)
- RGR (retinal G protein coupled receptor): Retinitis pigmentosa (ORPHA:791, frequent)
- RHO (rhodopsin): Retinitis pigmentosa (ORPHA:791, frequent); Retinitis punctata albescens (ORPHA:52427, occasional)
- RLBP1 (retinaldehyde binding protein 1): Retinitis pigmentosa (ORPHA:791, frequent); Retinitis punctata albescens (ORPHA:52427, occasional)
- RNU4-2 (RNA, U4 small nuclear 2): Retinitis pigmentosa (ORPHA:791, frequent)
- RNU6-1 (RNA, U6 small nuclear 1): Retinitis pigmentosa (ORPHA:791, frequent)
- RNU6-2 (RNA, U6 small nuclear 2): Retinitis pigmentosa (ORPHA:791, frequent)
- RNU6-8 (RNA, U6 small nuclear 8): Retinitis pigmentosa (ORPHA:791, frequent)
- RNU6-9 (RNA, U6 small nuclear 9): Retinitis pigmentosa (ORPHA:791, frequent)
- ROM1 (retinal outer segment membrane protein 1): Retinitis pigmentosa (ORPHA:791, frequent)
- RP1 (RP1 axonemal microtubule associated): Retinitis pigmentosa (ORPHA:791, frequent)
- RP1L1 (RP1 like 1): Retinitis pigmentosa (ORPHA:791, frequent); retinitis pigmentosa 88 (OMIM:618826)
- RP2 (RP2 activator of ARL3 GTPase): Retinitis pigmentosa (ORPHA:791, frequent)
- RP9 (RP9 pre-mRNA splicing factor): Retinitis pigmentosa (ORPHA:791, frequent)
- RPE65 (retinoid isomerohydrolase RPE65): Retinitis pigmentosa (ORPHA:791, frequent)
- RPGR (retinitis pigmentosa GTPase regulator): Retinitis pigmentosa (ORPHA:791, frequent)
- SAG (S-antigen visual arrestin): Retinitis pigmentosa (ORPHA:791, frequent)
- SAXO6 (stabilizer of axonemal microtubules 6): Retinitis pigmentosa (ORPHA:791, frequent)
- SCAPER (S-phase cyclin A associated protein in the ER): Retinitis pigmentosa (ORPHA:791, frequent)
- SEMA4A (semaphorin 4A): Retinitis pigmentosa (ORPHA:791, frequent)
- SLC7A14 (solute carrier family 7 member 14): Retinitis pigmentosa (ORPHA:791, frequent)
- SNRNP200 (small nuclear ribonucleoprotein U5 subunit 200): Retinitis pigmentosa (ORPHA:791, frequent)
- SPATA7 (spermatogenesis associated 7): Retinitis pigmentosa (ORPHA:791, frequent)
- TMEM216 (transmembrane protein 216): Retinitis pigmentosa (ORPHA:791, frequent); retinitis pigmentosa 98 (OMIM:620996, 3/3)
- TOPORS (TOP1 binding arginine/serine rich protein, E3 ubiquitin ligase): Retinitis pigmentosa (ORPHA:791, frequent)
- TTC8 (tetratricopeptide repeat domain 8): Retinitis pigmentosa (ORPHA:791, frequent)
- TUB (TUB bipartite transcription factor): Retinitis pigmentosa (ORPHA:791, frequent)
- TULP1 (TUB like protein 1): Retinitis pigmentosa (ORPHA:791, frequent)
- USH2A (usherin): Retinitis pigmentosa (ORPHA:791, frequent)
- ZNF408 (zinc finger protein 408): Retinitis pigmentosa (ORPHA:791, frequent)
- ZNF513 (zinc finger protein 513): Retinitis pigmentosa (ORPHA:791, frequent)

Genes in whose patients this phenotype was looked for and not seen (2):
- MFRP (membrane frizzled-related protein): isolated microphthalmia 5 (OMIM:611040, 0/4)
- RPGRIP1 (RPGR interacting protein 1): cone-rod dystrophy 13 (OMIM:608194, 0/12)
